Disease: epidermolytic palmoplantar keratoderma 1
Species: Xenopus tropicalis
Database: Alliance of Genome Resources disease annotations
Description: An epidermolytic palmoplantar keratoderma that has material basis in heterozygous mutation in the KRT9 gene on chromosome 17q12.2.
Identifier: DOID:0070552
Synonyms: epidermolytic palmoplantar keratoderma, Vorner type; Epidermolytic Palmoplantar Keratoderma, with Knuckle Pads; EPPK1; KRT9-RELATED DISORDER; palmoplantar keratoderma, Vorner type
Parent terms: is a autosomal dominant disease; is a epidermolytic palmoplantar keratoderma
Evidence codes: IEA electronic annotation

Associated genes (1):
- krt9 (keratin 9, gene 1): implicated via orthology, IEA based on KRT9 (Hsa)
